Organism: Homo sapiens
Source: Probes & Drugs

Targets (4):
- AVPR1A (arginine vasopressin receptor 1A): biochemical pActivity 5.85
- AVPR1B (arginine vasopressin receptor 1B): cellular pActivity 9.59
- AVPR2 (arginine vasopressin receptor 2): biochemical pActivity 6.37
- OXTR (oxytocin receptor): cellular pActivity 7.26

Compound: D[Leu4,Orn8]VP
